Organism: Drosophila melanogaster
Source: Alliance of Genome Resources curated wild-type expression

Genes expressed here (4):
- Vha55 (Vacuolar H[+]-ATPase 55kD subunit): (adult stage, in situ reporter) PMID:25426014
- MFS14 (Major Facilitator Superfamily Transporter 14): (adult stage, in situ reporter) PMID:25426014
- Oda (Ornithine decarboxylase antizyme): (adult stage, in situ reporter) PMID:25426014
- vkg (viking): (adult stage, in situ reporter) PMID:25426014

Further genes annotated to more specific terms (30):
- alrm (astrocytic leucine-rich repeat molecule)
- dimm (dimmed)
- Dmtn (Dementin)
- Fic (Fic domain-containing protein)
- gcm (glial cells missing)
- Gsc (Goosecoid)
- hoe1 (hoepel1)
- lama (lamina ancestor)
- not (non-stop)
- nrv2 (nervana 2)
- Ntan1 (N-terminal amidohydrolase 1)
- Rab1 (Rab1)
- Rab10 (Rab10)
- Rab11 (Rab11)
- Rab14 (Rab14)
- Rab18 (Rab18)
- Rab2 (Rab2)
- Rab21 (Rab21)
- Rab3 (Rab3)
- Rab35 (Rab35)
- Rab39 (Rab39)
- Rab4 (Rab4)
- Rab5 (Rab5)
- Rab6 (Rab6)
- Rab7 (Rab7)
- Rab8 (Rab8)
- RabX6 (RabX6)
- speck (speck)
- Vdup1 (Vitamin D[[3]] up-regulated protein 1)
- w (white)

Structure: adult brain neuropil glial cell
Glial cell that is part of the glial sheath surrounding the neuropil of the adult brain.
Identifier: FBbt:00047859
Parent terms: is a adult neuropil glial cell; part of adult brain
Child terms with annotated genes: adult central brain astrocyte-like glial cell (1); adult optic lobe neuropil associated glial cell (30)
